Organism: Homo sapiens
Source: MSigDB 2026.2.Hs, BioCarta pathways

Members (14):
MUSK, CHRNB1, BAD, RAPSN, AKT1, PIK3R1, PTK2B, PIK3CA, FOXO3, TERT, YWHAH, CHRNG, FASLG, PIK3CG

Gene list: BIOCARTA_ACH_PATHWAY
Role of nicotinic acetylcholine receptors in the regulation of apoptosis. Nicotinic acetylcholine receptors are essential for neuromuscular signaling and are also expressed in non-neuronal tissues, where their function is less clear. Although nicotinic acetylcholine receptors are primarily known for their action as ligand-gated ion channels transducing action potentials across synapses, they may have other actions. Nicotinic acetylcholine receptors in neurons alter apoptotic signaling, protecting against cell death in some settings, and this action may in some cases be directed through alternative signaling pathways. In neurons the alpha-7 nicotinic receptor activates PI3 kinase through a src-family kinase, activating the anti-apoptotic kinase AKT. One pathway involved in AKT signaling involves phosphorylation of the forkhead transcription factor FKHRL1, causing its retention in the cytoplasm associated with 14-3-3, and blocking expression of the apoptotic fas protein. The PI3 kinase/AKT pathway protects a broad range of neurons against apoptotic cell death and may block apoptosis triggered by beta-amyloid fragments that contributes to the progression of Alzheimers disease. If so, nicotinic agents may prove useful in the treatment of this and other neurodegenerative conditions. There are several proteins that modulate the response of nicotinic acetylcholine receptors, include synapse formation. Prior to synapse formation, nicotinic receptors are randomly dispersed in the post-synaptic membrane. A neuronal protein, agrin, binds to the Musk receptor in the muscle membrane, stimulating clustering of nicotinic receptors and synapse formation. Rapsyn is present at high levels at synapses with nicotinic receptors, bringing them together at high densities and anchoring clustered receptors to the cytoskeleton. Members of the Src family of tyrosine kinases also play a role in clustering caused by Rapsyn, phosphorylating the nicotinic receptors, rapsyn, and other targets. Nicotinic receptors expressed in non-neuronal tissues may also be involved in the response to smoking. In lung epithelial cells, nicotine from cigarette smoke blocks apoptosis by activating the anti-apoptotic kinase AKT, contributing perhaps to carcinogenesis and resistance to chemotherapy. Activation of nicotinic acetylcholine receptors in dermal fibroblasts may contribute to the altered wound healing and skin elasticity related to smoking. Activation of keratinocyte nicotinic receptors may also alter the properties of skin.
